microRNA set: pyruvate dehydrogenase (NAD+) activity (GO:0034604)
Species: Mus musculus
Database: miEAA, GO Annotations indirect mature

microRNAs (4):
- mmu-miR-136-5p
- mmu-miR-181a-5p
- mmu-miR-26a-5p
- mmu-miR-9-5p
